CEDNIK syndrome
Homo sapiens, GenCC gene-disease validity submissions

Identifier: MONDO:0012290

Genes (1):
- SNAP29 (synaptosome associated protein 29): strong (autosomal recessive, Genomics England PanelApp); strong (autosomal recessive, Labcorp Genetics (formerly Invitae)) PMID:15968592 PMID:21073448; supportive (autosomal recessive, Orphanet) PMID:15968592 PMID:21073448; strong (autosomal recessive, PanelApp Australia) PMID:21073448 PMID:29051910; 1 more
